Organism: Danio rerio
Source: FishEnrichr library Anatomy GeneRIF
Set type: genes linked to the term through PubMed papers that mention both

Genes (9):
cyp19a1a, notch3, notch1b, anos1b, cyp19a1b, anos1a, kiss1, notch1a, kiss2

Gene list: ventral hypothalamic zone
